infantile myofibromatosis 1
Danio rerio, Alliance of Genome Resources disease annotations

An infantile myofibromatosis that has material basis in heterozygous mutation in the PDGFRB gene on chromosome 5q32.

Identifier: DOID:0070666
Synonyms: IMF1
Parent terms: is a autosomal dominant disease; is a infantile myofibromatosis
Evidence codes: IEA electronic annotation

Associated genes (1):
- pdgfrb (platelet-derived growth factor receptor, beta polypeptide): implicated via orthology, IEA based on PDGFRB (Hsa)
